G55412XP
Homo sapiens, Harmonizome dataset GlyGen Glycosylated Proteins

Link: https://glygen.org/glycan/G55412XP
Set type: glycan
Association: protein-ligand (chemical) associations curated from protein association studies
Measurement: association by literature curation

Genes (46):
- ADAMDEC1 (ADAM like decysin 1)
- ADGRF5 (adhesion G protein-coupled receptor F5)
- ALPL (alkaline phosphatase, biomineralization associated)
- APOB (apolipoprotein B)
- APOF (apolipoprotein F)
- BCHE (butyrylcholinesterase)
- CACNA2D1 (calcium voltage-gated channel auxiliary subunit alpha2delta 1)
- CAT (catalase)
- CD44 (CD44 molecule (IN blood group))
- CD48 (CD48 molecule)
- CDH5 (cadherin 5)
- CLU (clusterin)
- CNDP1 (carnosine dipeptidase 1)
- CNTN4 (contactin 4)
- CP (ceruloplasmin)
- ECM1 (extracellular matrix protein 1)
- FETUB (fetuin B)
- HGFAC (HGF activator)
- HOXB3 (homeobox B3)
- HPX (hemopexin)
- IGDCC4 (immunoglobulin superfamily DCC subclass member 4)
- IL1R2 (interleukin 1 receptor type 2)
- IL6ST (interleukin 6 cytokine family signal transducer)
- ITGA5 (integrin subunit alpha 5)
- ITIH4 (inter-alpha-trypsin inhibitor heavy chain 4)
- LARP6 (La ribonucleoprotein 6, translational regulator)
- LGALS3BP (galectin 3 binding protein)
- LRG1 (leucine rich alpha-2-glycoprotein 1)
- LRP1 (LDL receptor related protein 1)
- MAN2A1 (mannosidase alpha class 2A member 1)
- MGAM (maltase-glucoamylase)
- MSLN (mesothelin)
- NAV2 (neuron navigator 2)
- NRG1 (neuregulin 1)
- OLFM1 (olfactomedin 1)
- ORM2 (orosomucoid 2)
- PROCR (protein C receptor)
- PTPRF (protein tyrosine phosphatase receptor type F)
- PTPRG (protein tyrosine phosphatase receptor type G)
- PTPRK (protein tyrosine phosphatase receptor type K)
- PXDN (peroxidasin)
- QSOX1 (quiescin sulfhydryl oxidase 1)
- SERPINA1 (serpin family A member 1)
- SERPING1 (serpin family G member 1)
- TGFBR2 (transforming growth factor beta receptor 2)
- VTN (vitronectin)
